# positive regulation of lysosome organization

Organism: Mus musculus
Source: Gene Ontology annotations
Aspect: biological process
Evidence codes: IDA direct assay; IEA electronic annotation; ISO sequence orthology; ISS sequence or structural similarity

Any process that activates or increases the frequency, rate or extent of lysosome organization.

Genes annotated directly (8):
- Mcoln1 (mucolipin 1): acts upstream of or within, ISO | involved in, ISS; IEA; ISO
- Grn (granulin): involved in, IDA PMID:28073925; IEA; ISO
- Ppp3cb (protein phosphatase 3, catalytic subunit, beta isoform): acts upstream of or within, ISO | involved in, IEA; ISO
- Irgm2 (immunity-related GTPase family M member 2): acts upstream of or within, ISO | involved in, ISO
- Irgm1 (immunity-related GTPase family M member 1): acts upstream of or within, ISO | involved in, ISO
- Gabarap (gamma-aminobutyric acid receptor associated protein): involved in, IEA; ISO
- Sting1 (stimulator of interferon response cGAMP interactor 1): involved in, IDA PMID:40185098; IEA; ISO
- Igtp (interferon gamma induced GTPase): acts upstream of or within, ISO | involved in, ISO

Identifier: GO:1905673
Synonyms: positive regulation of lysosome organisation; up regulation of lysosome organisation; up regulation of lysosome organization; up-regulation of lysosome organisation; up-regulation of lysosome organization; upregulation of lysosome organisation
Parent terms: is a positive regulation of vacuole organization; is a regulation of lysosome organization
Regulates: positively regulates lysosome organization
